GO term: S-adenosyl-L-methionine binding
Species: Caenorhabditis elegans
Database: Gene Ontology annotations
Description: Binding to S-adenosyl-L-methionine.
Identifier: GO:1904047
Parent terms: is a cation binding; is a sulfur compound binding
Aspect: molecular function
Evidence codes: EXP inferred from experiment; IDA direct assay; IEA electronic annotation; ISS sequence or structural similarity

Genes annotated directly (4):
- F52C12.2 (18S rRNA aminocarboxypropyltransferase): enables, IEA
- prmt-1 (Protein arginine N-methyltransferase 1): enables, IDA PMID:21531333
- prmt-5 (Protein arginine N-methyltransferase 5): enables, EXP PMID:22143770
- R74.7 (Putative tRNA (cytidine(32)/guanosine(34)-2'-O)-methyltransferase): enables, ISS
